Gene set: PMC4148087 F2
Species: Homo sapiens
Database: Enrichr library PFOCR Pathways 2023
Study: PMC4148087
Set type: genes read from a pathway figure of a published paper
Resource: https://pfocr.wikipathways.org/

Genes (11):
- PTEN (phosphatase and tensin homolog)
- CDK2 (cyclin dependent kinase 2)
- PHLPP2 (PH domain and leucine rich repeat protein phosphatase 2)
- RHEB (Ras homolog, mTORC1 binding)
- PDGFRA (platelet derived growth factor receptor alpha)
- TSC1 (TSC complex subunit 1)
- DUSP4 (dual specificity phosphatase 4)
- BRAF (B-Raf proto-oncogene, serine/threonine kinase)
- KIT (KIT proto-oncogene, receptor tyrosine kinase)
- NF1 (neurofibromin 1)
- RAF1 (Raf-1 proto-oncogene, serine/threonine kinase)
